restrictive dermopathy 1
Mus musculus, Alliance of Genome Resources disease annotations

A restrictive dermopathy that has material basis in homozygous or compound heterozygous mutation in the ZMPSTE24 gene on chromosome 1p34.

Identifier: DOID:0070369
Synonyms: lethal restrictive dermopathy 1; RSDM1
Parent terms: is a autosomal recessive disease; is a restrictive dermopathy
Evidence codes: IEA electronic annotation

Associated genes (1):
- Zmpste24 (zinc metallopeptidase, STE24): implicated via orthology, IEA based on ZMPSTE24 (Hsa)
